Organism: Mus musculus (genes given as human orthologs)
Source: Harmonizome dataset MPO Gene-Phenotype Associations
Set type: phenotype
Association: gene-phenotype associations from phenotyping studies of knockout mice
Measurement: association by various assays depending on phenotype

Genes (10):
- ALDH1A2 (aldehyde dehydrogenase 1 family member A2)
- EFNB2 (ephrin B2)
- ELP1 (elongator acetyltransferase complex subunit 1)
- FOXO1 (forkhead box O1)
- GRB2 (growth factor receptor bound protein 2)
- HIF1A (hypoxia inducible factor 1 subunit alpha)
- MED12 (mediator complex subunit 12)
- MIB1 (MIB E3 ubiquitin protein ligase 1)
- PRDM1 (PR/SET domain 1)
- TBX1 (T-box transcription factor 1)

Set: absent second pharyngeal arch
absence of the structure of the second arch which contributes to the development of the stapes, styloid process, hyoid bone, stylohyoid ligament, muscles of facial expression, stapedius muscle, stylohyoid muscle, and lining of the palatine tonsils (Mammalian Phenotype Ontology, MP_0006345)
Link: http://www.informatics.jax.org/searches/Phat.cgi?id=MP:0006345
